Set: Th17 Cell (id:600)
Species: Homo sapiens
Database: Enrichr library HuBMAP ASCT plus B augmented w RNAseq Coexpression
Set type: marker genes of a cell type
Resource: https://hubmapconsortium.github.io/ccf-asct-reporter/

Genes (103):
BIN2, CCL4, CCR5, CCR6, CCR7, CD2, CD247, CD28, CD3D, CD3E, CD3G, CD40LG, CD48, CD5, CD52, CD6, CD8B, CD96, CST7, CTLA4, CXCR3, CYTIP, DOK2, FASLG, GBP5,
GIMAP5, GIMAP7, GNLY, GPR171, GPR174, GPR65, GRAP2, GZMA, GZMB, GZMH, GZMK, HCST, ICOS, ID2, IL18RAP, IL2RG, IL7R, ITGAL, ITK, JAML, KLRB1, LTB, NCR3, NKG7, P2RY10,
PRF1, PTPRC, PYHIN1, SASH3, SELL, SH2D1A, SIRPG, SIT1, SLAMF1, SLAMF6, SNX20, TAGAP, TBX21, THEMIS, TIGIT, TNFSF8, TRAC, TRAF3IP3, TRAT1, TRAV12-1, TRAV12-2, TRAV12-3, TRAV13-1, TRAV13-2, TRAV14DV4,
TRAV17, TRAV19, TRAV21, TRAV26-1, TRAV29DV5, TRAV4, TRAV8-2, TRAV8-6, TRAV9-2, TRBC1, TRBV18, TRBV19, TRBV2, TRBV20-1, TRBV29-1, TRBV3-1, TRBV4-1, TRBV5-1, TRBV6-1, TRBV6-5, TRBV7-2, TRBV7-9, TRBV9, TRDC, TRGC2,
TRGV10, UBASH3A, ZAP70
